# familial partial lipodystrophy

Organism: Rattus norvegicus
Source: Rat Genome Database disease ontology annotations
Evidence codes: ISO sequence orthology; ISS sequence or structural similarity

A partial lipodystrophy characterized by abnormal subcutaneous adipose tissue distribution beginning in late childhood or early adult life.

Genes annotated directly (8):
- Plin1 (perilipin 1): ISO from CTD
- Cav1 (caveolin 1): ISO from CTD PMID:19793595
- Lipe (lipase E, hormone sensitive type): ISO from CTD
- Zmpste24 (zinc metallopeptidase STE24): ISS from MouseDO
- Akt2 (AKT serine/threonine kinase 2): ISO from CTD PMID:19793595
- Pparg (peroxisome proliferator-activated receptor gamma): ISO from CTD PMID:19793595; ISO from ClinVar PMID:21479595; ISS from MouseDO
- Cidec (cell death-inducing DFFA-like effector c): ISO from CTD
- Lmna (lamin A/C): ISO from ClinVar PMID:10080180; ISO PMID:10655060; ISO from CTD PMID:12844477

Further genes annotated to more specific terms (4):
Adra2a, Cela2a, Notch3, Plaat3

Identifier: DOID:0050440
Synonyms: familial partial lipodystrophies; Koberling Dunnigan Syndrome; reverse partial lipodystrophies; reverse partial lipodystrophy
Parent terms: is a partial lipodystrophy
Child terms with annotated genes: familial partial lipodystrophy type 2 (1); familial partial lipodystrophy type 5 (1); familial partial lipodystrophy type 3 (1); familial partial lipodystrophy type 4 (1); familial partial lipodystrophy type 6 (2); familial partial lipodystrophy type 1 (1); Familial Partial Lipodystrophy Type 7 (1); Familial Partial Lipodystrophy Type 8 (1); Familial Partial Lipodystrophy Type 9 (1)
